Disease: Dyschromatosis universalis hereditaria
Species: Homo sapiens
Database: DisGeNET, all sources
UMLS: C2930995
Class: Disease or Syndrome

Score below 0.1, mostly text-mined (10):
SASH1, ABCB6, ADAR, CREB1, MC1R, POMC, MAPK3, MAP2K2, PMEL, COASY
